Kinase: MAP2K1 (mitogen-activated protein kinase kinase 1)
Species: Homo sapiens
Database: KEA3, PhosphoSitePlus 2021 library
Content: substrates from PhosphoSitePlus

Substrates (8):
- HSF1 (heat shock transcription factor 1)
- MAPK3 (mitogen-activated protein kinase 3)
- GSK3B (glycogen synthase kinase 3 beta)
- RAF1 (Raf-1 proto-oncogene, serine/threonine kinase)
- MAPK1 (mitogen-activated protein kinase 1)
- TARDBP (TAR DNA binding protein)
- TAL1 (TAL bHLH transcription factor 1, erythroid differentiation factor)
- KRT8 (keratin 8)
